Set: LINC00937
Species: Homo sapiens
Database: Enrichr library lncHUB lncRNA Co-Expression
Set type: genes whose expression correlates most with the named gene across public RNA-seq samples
Resource: https://amp.pharm.mssm.edu/lnchub/

Genes (100):
ABCD4, ACTRT1, AEN, AKAP3, ALPL, ANHX, BEND3, C13orf42, C19orf85, CCDC77, CECR2, CLEC4D, DDX4, DDX43, DND1, DPPA4, DPPA5, ERCC6L, ERVW-1, FAM124B, FOXE3, FRAT2, GDPD4, GIP, GKAP1,
HDGFL1, HELLS, HIC2, HOXB1, HYAL4, IFT172, IGF2BP1, KHDC3L, KLHL18, KLRG2, L1TD1, M6PR, MIER2, MKRN1, MSTO1, MYBL2, NANOG, NANOGP8, NANOS3, NLRP9, NR6A1, NSMAF, OOEP, OR51I1, OR7E24,
PHC1, PHTF2, PIF1, PIM2, POU5F1, POU5F1B, PRR22, RAB15, RBMXL2, RESF1, RNF17, RPL10L, SALL4, SOCS4, SOWAHD, SPATA22, SPSB2, TBPL2, TCL1B, TEAD4, TENT5B, TET1, TRIM71, TRIML2, TUBB8,
USP6, UTF1, VENTX, VRTN, WDHD1, WDR55, WDR62, WNT8A, ZAN, ZFP42, ZNF296, ZNF490, ZNF492, ZNF534, ZNF578, ZNF625, ZNF676, ZNF682, ZNF705D, ZNF716, ZNF723, ZNF729, ZNF99, ZSCAN10, ZYG11A
